Organism: Homo sapiens
Source: DSigDB
Evidence: PubChem bioassay activity

Targets (13):
- NR3C1 (nuclear receptor subfamily 3 group C member 1): Potency 35.4813 uM; Potency 48.9662 uM
- AHR (aryl hydrocarbon receptor): AhR Potency (uM) 20.7248 uM; Potency 21.5356 uM
- SLC12A5 (solute carrier family 12 member 5): EC50 1 1.8 uM
- CYP3A4 (cytochrome P450 family 3 subfamily A member 4): Potency 3.9811 uM; Potency 6.3096 uM
- PPARD (peroxisome proliferator activated receptor delta)
- PPARG (peroxisome proliferator activated receptor gamma): Potency 39.8107 uM
- AR (androgen receptor): Ratio Potency (uM) 26.8325 uM; Ratio Potency (uM) 40.1599 uM; Ratio Potency (uM) 57.0904 uM
- NFE2L2 (NFE2 like bZIP transcription factor 2): Ratio Potency (uM) 1.91937 uM
- NR1I2 (nuclear receptor subfamily 1 group I member 2): Potency 31.6228 uM
- GPR55 (G protein-coupled receptor 55): IC50 6.66718 uM
- ESR1 (estrogen receptor 1): Potency 3.3747 uM; Potency 3.8905 uM; Ratio Potency (uM) 4.36519 uM; Ratio Potency (uM) 4.58742 uM
- KCNH2 (potassium voltage-gated channel subfamily H member 2): Potency 15.8489 uM
- NR1H4 (nuclear receptor subfamily 1 group H member 4): Ratio Potency (uM) 14.3405 uM; Potency 39.8107 uM

Compound: phenolphthalein
